congenital myopathy 18
Xenopus laevis, Alliance of Genome Resources disease annotations

A congenital myopathy that is characterized by the onset of symptoms of muscle weakness in early childhood, including in utero and infancy and that has material basis in compound heterozygous or heterozygous mutation in the CACNA1S gene on chromosome 1q32.

Identifier: DOID:0081350
Synonyms: CMYO18; CMYP18; congenital myopathy 18 due to dihydropyridine receptor defect; congenital myopathy due to dihydropyridine receptor defect; DHPR CONGENITAL MYOPATHY; DHPRM
Parent terms: is a autosomal dominant disease; is a autosomal recessive disease; is a congenital myopathy
Evidence codes: IEA electronic annotation

Associated genes (2):
- cacna1s.L (calcium channel, voltage-dependent, L type, alpha 1S subunit L homeolog): implicated via orthology, IEA based on CACNA1S (Hsa)
- cacna1s.S (calcium channel, voltage-dependent, L type, alpha 1S subunit S homeolog): implicated via orthology, IEA based on CACNA1S (Hsa)
